# PMC8604334-pone.0260119.s005.xlsx-jVenn OriginalListsUP-TEsL Up

Organism: Homo sapiens
Source: Enrichr library Rummagene signatures
Set type: gene sets mined from supplementary tables of open-access papers
Resource: https://rummagene.com/

Labelled up (21):
- C2CD3 (C2 domain containing 3 centriole elongation regulator)
- USP54 (ubiquitin specific peptidase 54)
- LYZ (lysozyme)
- TNFAIP6 (TNF alpha induced protein 6)
- LAMP3 (lysosome associated membrane protein 3)
- RGS4 (regulator of G protein signaling 4)
- YRDC (yrdC N6-threonylcarbamoyltransferase domain containing)
- MYH2 (myosin heavy chain 2)
- PTPN22 (protein tyrosine phosphatase non-receptor type 22)
- KRT16 (keratin 16)
- PTGS2 (prostaglandin-endoperoxide synthase 2)
- ACKR3 (atypical chemokine receptor 3)
- INS (insulin)
- POPDC2 (popeye domain cAMP effector 2)
- MYH3 (myosin heavy chain 3)
- CCN2 (cellular communication network factor 2)
- MYH1 (myosin heavy chain 1)
- TNNT2 (troponin T2, cardiac type)
- ZNF185 (zinc finger protein 185 with LIM domain)
- GLIS3 (GLIS family zinc finger 3)
- CEP78 (centrosomal protein 78)

Study: PMC8604334
